Cell type: Dendritic cells, Liver
Species: Mus musculus
Database: singleCellBase
Subtypes: CDC1; CDC2; DC-1; DC-2
Papers: Osteopontin Expression Identifies a Subset of Recruited Macrophages Distinct from Kupffer Cells in the Fatty Liver | Immunomodulatory activity of lenvatinib contributes to antitumor activity in the Hepa1-6 hepatocellular carcinoma model | Tissue Repair in the Mouse Liver Following Acute Carbon Tetrachloride Depends on Injury-Induced Wnt/beta-Catenin Signaling | Landscape of Intercellular Crosstalk in Healthy and NASH Liver Revealed by Single-Cell Secretome Gene Analysis | Niche-Specific Reprogramming of Epigenetic Landscapes Drives Myeloid Cell Diversity in Nonalcoholic Steatohepatitis
Tissue: Liver

Markers, PMID 32888418 (5):
Itgax, H2-Aa, Xcr1, Clec9a, Irf8

Markers, PMID 32888418 (3):
- H2-Aa (histocompatibility 2, class II antigen A, alpha)
- Itgam (integrin alpha M)
- Zeb2 (zinc finger E-box binding homeobox 2)

Markers, PMID 30447042 (4):
Ccl17, Ccl22, Cd74, H2-Ab1

Markers, PMID 30762896 (1):
- Siglech (sialic acid binding Ig-like lectin H)

Markers, PMID 31398325 (1):
- Irf8 (interferon regulatory factor 8)

Markers, PMID 32362324 (20):
Cd24a, Cst3, Flt3, Gm2a, H2-Aa, H2-Ab1, H2-Oa, Ifi205, Irf8, Jaml, Lsp1, Naaa, Plbd1, Ppt1, Rtl8a, Septin5, Tmsb10, Tnni2, Wdfy4, Xcr1

Markers, PMID 32362324 (20):
- Tspan3 (tetraspanin 3)
- Epsti1 (epithelial stromal interaction 1)
- Gyg1 (glycogenin 1)
- Tbc1d4 (TBC1 domain family, member 4)
- Ccl5 (C-C motif chemokine ligand 5)
- Ccl22 (C-C motif chemokine ligand 22)
- Relb (Relb proto-oncogene, NFKB subunit)
- Serpinb6b (serine (or cysteine) peptidase inhibitor, clade B, member 6b)
- Tmem123 (transmembrane protein 123)
- Fscn1 (fascin actin-bundling protein 1)
- Il4i1 (interleukin 4 induced 1)
- Ccr7 (C-C motif chemokine receptor 7)
- Zmynd15 (zinc finger, MYND-type containing 15)
- Rogdi (rogdi homolog)
- Traf1 (TNF receptor-associated factor 1)
- Bcl2a1d (B cell leukemia/lymphoma 2 related protein A1d)
- Eno3 (enolase 3, beta muscle)
- Il12b (interleukin 12b)
- Gadd45b (growth arrest and DNA-damage-inducible 45 beta)
- Fabp5 (fatty acid binding protein 5, epidermal)

Markers, PMID 32513687 (1):
Xrc1

Markers, PMID 33391261 (5):
- Bst2 (bone marrow stromal cell antigen 2)
- Ctsl (cathepsin L)
- Icos (inducible T cell co-stimulator)
- Siglech (sialic acid binding Ig-like lectin H)
- Tcf4 (transcription factor 4)
